MAP2K4 human kinase ARCHS4 coexpression
Homo sapiens, Enrichr library ARCHS4 Kinases Coexp

Set type: genes whose expression correlates most with the named gene across public RNA-seq samples
Resource: http://amp.pharm.mssm.edu/archs4

Genes (299):
ABC13-47488600E17.1, ACSL6, ADAM11, ADAM22, ADAM23, ADCY1, AGAP2, AK5, AKAP11, ANK2, ANK3, APBA1, APLP1, ARHGAP35, ARNT2, ARPP19, ASPNAT, ATP1A3, ATP1B1, ATP2B2, ATP2B3, ATP6V0A1, ATP8A1, ATP8A2, ATP9A,
ATRNL1, B4GAT1, BRSK1, BSN, C11orf87, CA11, CABP1, CACNG3, CACNG7, CADM2, CADM3, CALM1, CALM3, CALY, CAMK2A, CAMK2B, CAMK2N1, CAMKK2, CAMSAP2, CASKIN1, CCK, CDK5R2, CEND1, CHN1, CHRM1,
CLCN4, CLEC2L, CLIP3, CLSTN1, CLSTN3, CLVS2, CNKSR2, CNTN1, CNTNAP1, CPLX1, CPLX2, CPNE6, CREG2, CTNND2, CTXN3, DCLK1, DDN, DIRAS1, DIRAS2, DKK3, DLG2, DLG4, DLGAP1, DNAJB2, DNAJC6,
DNM1, DNM3, DOCK3, DYNC1I1, DYNLL2, EFR3A, ENC1, ENTREP2, EPB41L1, EPB41L3, FAIM2, FAM131B, FAM133DP, FAM163B, FBXO2, FBXW11, FRMPD4, FXYD7, GABARAPL1, GABBR1, GABBR2, GABRA1, GABRA4, GABRA5, GABRD,
GABRG1, GABRG2, GAP43, GAS7, GDI1, GLRB, GNAO1, GOLGA7B, GRIN1, GRIN2A, GRM5, HABP4, HAPLN4, HCN1, HPCA, HPCAL4, HSPA12A, HTR5A, IDS, IGIP, INPP5F, IQSEC3, JPH3, JPH4, KBTBD11,
KCNA1, KCNA2, KCNC2, KCNH1, KCNH3, KCNJ4, KCNJ9, KCNMA1, KCNQ2, KCNS1, KCNS2, KCNT1, KCTD16, KCTD2, KIAA0513, KIAA1549L, KIF1A, KIF1B, KIF3C, KIF5A, KIF5C, KNDC1, LGI3, LMO4, LMTK1,
LONRF2, LRTM2, LSAMP, LYNX1, MAP1A, MAP7D2, MAPK1, MAPK8IP1, MAPK8IP2, MAPRE3, MAPT, MICU3, MTURN, MYO5A, NACAD, NAP1L2, NAPB, NCDN, NCS1, NDFIP1, NDRG4, NECAB1, NEFL, NGEF, NMNAT2,
NPTN, NPTXR, NRGN, NRXN2, OLFM1, OPCML, OR6R2P, OSBPL1A, PABPC1L2B, PACSIN1, PAFAH1B1, PCDHGC5, PCLO, PDZD4, PEBP1, PEX5L, PGBD5, PHF24, PHYHIP, PIANP, PIP4K2B, PLCB1, PNMA8A, PNMA8B, PPP2R2C,
PPP3R1, PREPL, PRKAR1B, PRKCE, PRNP, PSD, PSD3, RAB11FIP4, RAB3A, RAB6B, RAP2A, RAPGEF4, RAPGEF5, RASGRF1, RBFOX1, RCAN2, RGS7BP, RIMS3, RNF11, RNF157, RP11-1110J8.1, RP5-1187M17.10, RPH3A, RTN3, RTN4,
RUNDC3A, SCAMP5, SCN1B, SCN2A, SCN2B, SCN3B, SCN4B, SCN8A, SECISBP2L, SELENOV, SEPTIN3, SERPINI1, SEZ6L2, SH3GL2, SHC3, SLC12A5, SLC17A7, SLC1A2, SLC1A7, SLC22A17, SLC24A2, SLC25A23, SLC4A10, SLC6A17, SLC6A7,
SLC8A2, SLC9A6, SMIM10L2A, SMIM10L2B, SMIM43, SNAP25, SNAP91, SNCB, SNPH, SPARCL1, SPTAN1, SPTBN4, SRRM3, STMN3, STX1B, STXBP1, STXBP5L, SULT4A1, SV2A, SYN1, SYN2, SYNGR1, SYNGR3, SYNJ1, SYNPR,
SYP, SYT1, SYT11, TCEAL2, TCEAL6, TEF, TMEM130, TMEM151A, TMEM59L, TMOD2, TPPP, TSPAN7, TTBK1, TUBB4A, UBA52P5, UNC13A, UNC5A, VAMP2, VSNL1, VXN, WDFY3, YWHAG, YWHAH, ZNF365
